# MP_ABNORMAL_INNER_EAR_VESTIBULE_MORPHOLOGY

Organism: Mus musculus
Source: MSigDB 2026.2.Mm, Mammalian Phenotype Ontology

any structural anomaly of the cavity between the semicircular canals and the cochlea of the inner ear

Members (80):
- Ankrd6 (ankyrin repeat domain 6)
- Ap1g1 (adaptor protein complex AP-1, gamma 1 subunit)
- Ap3d1 (adaptor-related protein complex 3, delta 1 subunit)
- Atf2 (activating transcription factor 2)
- Atg4b (autophagy related 4B, cysteine peptidase)
- Atg5 (autophagy related 5)
- Atoh1 (atonal bHLH transcription factor 1)
- Atp2b2 (ATPase, Ca++ transporting, plasma membrane 2)
- Bdnf (brain derived neurotrophic factor)
- Bmp4 (bone morphogenetic protein 4)
- Cachd1 (cache domain containing 1)
- Cacng2 (calcium channel, voltage-dependent, gamma subunit 2)
- Cdh23 (cadherin related 23 (otocadherin))
- Chd7 (chromodomain helicase DNA binding protein 7)
- Cib2 (calcium and integrin binding family member 2)
- Cib3 (calcium and integrin binding family member 3)
- Clic5 (chloride intracellular channel 5)
- Clrn2 (clarin 2)
- Dlx5 (distal-less homeobox 5)
- Emx2 (empty spiracles homeobox 2)
- Espn (espin)
- Eya1 (EYA transcriptional coactivator and phosphatase 1)
- Fgf10 (fibroblast growth factor 10)
- Fgf3 (fibroblast growth factor 3)
- Foxi1 (forkhead box I1)
- Gata3 (GATA binding protein 3)
- Gbx2 (gastrulation brain homeobox 2)
- Gfi1 (growth factor independent 1 transcription repressor)
- Grxcr1 (glutaredoxin, cysteine rich 1)
- Hes1 (hes family bHLH transcription factor 1)
- Hes5 (hes family bHLH transcription factor 5)
- Hmx2 (H6 homeobox 2)
- Hmx3 (H6 homeobox 3)
- Hoxa1 (homeobox A1)
- Itga8 (integrin alpha 8)
- Kcne1 (potassium voltage-gated channel, Isk-related subfamily, member 1)
- Kcnj10 (potassium inwardly-rectifying channel, subfamily J, member 10)
- Kcnq1 (potassium voltage-gated channel, subfamily Q, member 1)
- Kit (Kit proto-oncogene receptor tyrosine kinase)
- Lama2 (laminin, alpha 2)
- Lmx1a (LIM homeobox transcription factor 1 alpha)
- Marveld2 (MARVEL (membrane-associating) domain containing 2)
- Mctp1 (multiple C2 domains, transmembrane 1)
- Mir96 (microRNA 96)
- Mitf (melanogenesis associated transcription factor)
- Myo15a (myosin XVA)
- Myo3b (myosin IIIB)
- Myo6 (myosin VI)
- Myo7a (myosin VIIA)
- Naglu (alpha-N-acetylglucosaminidase (Sanfilippo disease IIIB))
- Ntrk2 (neurotrophic tyrosine kinase, receptor, type 2)
- Oc90 (otoconin 90)
- Otog (otogelin)
- Otx1 (orthodenticle homeobox 1)
- Pax2 (paired box 2)
- Pax3 (paired box 3)
- Pcdh15 (protocadherin 15)
- Phex (phosphate regulating endopeptidase homolog, X-linked)
- Pou4f3 (POU domain, class 4, transcription factor 3)
- Ptprq (protein tyrosine phosphatase receptor type Q)
- Rest (RE1-silencing transcription factor)
- S1pr2 (sphingosine-1-phosphate receptor 2)
- Shh (sonic hedgehog signaling molecule)
- Six1 (sine oculis-related homeobox 1)
- Slc12a2 (solute carrier family 12, member 2)
- Slc25a13 (solute carrier family 25 (mitochondrial carrier, adenine nucleotide translocator), member 13)
- Slc26a4 (solute carrier family 26, member 4)
- Sox2 (SRY (sex determining region Y)-box 2)
- Srrm4 (serine/arginine repetitive matrix 4)
- Stk32a (serine/threonine kinase 32A)
- Tbx1 (T-box 1)
- Tbx10 (T-box 10)
- Tmc1 (transmembrane channel-like gene family 1)
- Tmie (transmembrane inner ear)
- Tmprss3 (transmembrane protease, serine 3)
- Ush1c (USH1 protein network component harmonin)
- Ush1g (USH1 protein network component sans)
- Vangl2 (VANGL planar cell polarity 2)
- Wfs1 (wolframin ER transmembrane glycoprotein)
- Whrn (whirlin)

Exact source: MP:0000034
